Organism: Homo sapiens
Source: DoRothEA, low-confidence levels D and E
Confidence scale: A (highest, curated) to E (lowest, predicted from motifs or co-expression)

Confidence E, positive mode of regulation (494):
AASS, ABHD18, ADPGK, AFDN, AGO2, AGO3, AHSA2P, AKAP17A, AKAP8L, AKAP9, ALG10B, ALG13, AMY2B, ANAPC4, ANGEL2, ANKHD1, ANKRA2, ANKRD36, ANKRD36C, ANKRD49, ANKZF1, ARGLU1, ARID4B, ARMCX4, ASXL1,
ATAD2B, ATG12, ATG2B, ATM, ATOSA, ATXN3, ATXN7, B3GAT2, BAZ2A, BBIP1, BCLAF1, BCLAF3, BDH2, BDP1, BPTF, BRAF, BRD1, BRD10, BRD8, BRWD1, BRWD3, BTAF1, CALCOCO1, CAPRIN2, CARF,
CASD1, CCAR1, CCDC14, CCDC186, CCDC39, CCDC50, CCDC57, CCDC66, CCDC82, CCDC93, CCNL1, CCNL2, CCNT2, CD46, CDK13, CDK5RAP1, CENPC, CEP120, CEP57, CEP85L, CEP95, CFAP91, CHD2, CHD9, CHIC1,
CLK1, CLK2, CLK4, CNTRL, COG1, COL4A3, CPSF6, CPSF7, CRAMP1, CRBN, CRYZL1, CTC1, CTDSPL2, CUL4A, CWC25, DCAF16, DCAF5, DCAF8, DCUN1D4, DDHD1, DDX17, DDX39B, DDX46, DDX47, DDX5,
DELE1, DENND11, DENND4C, DGKH, DICER1, DIDO1, DIP2A, DMTF1, DNAJB14, DNAJC27, DNHD1, DOP1A, DPH7, DVL3, EBLN2, EDRF1, EFHC1, EIF4A2, ELP1, EMSY, ENTPD4, EPB41L5, EPM2AIP1, ERO1B, ERVK3-1,
ERVW-1, ETNK1, EWSR1, EXOSC8, EXOSC9, FAM111A, FAM219B, FAM221A, FAM229A, FAM76B, FGFR1OP2, FIRRM, FMR1, FNBP4, FUBP1, FUS, FYRD1, GANC, GATAD1, GIGYF1, GK5, GNRH1, GOLGA6L4, GOLGA8A, GOLGA8B,
GOLGA8N, GPATCH8, GPRASP1, GRIPAP1, GSAP, GTF2H4, HAUS3, HCFC2, HDAC6, HECTD2, HGSNAT, HNRNPD, HNRNPDL, HNRNPH1, HYPK, IFT20, IFT81, IKBKB, IKZF5, ILKAP, ING5, INO80D, INPP5B, INTS6L, IRAK4,
JMJD1C, KANSL1L, KANSL3, KAT8, KDM1A, KHDC4, KHNYN, KLHDC1, KLHL20, KLHL24, KMT2A, KMT2B, KPNA5, KRIT1, L3HYPDH, LEAP2, LENG8, LMBR1L, LRCH3, LSM8, LUC7L, LUC7L2, LUC7L3, LY6G5B, MAML1,
MAP3K2, MAP3K7, MAPK8, MAPK8IP3, MARCHF6, MASP2, MATR3, MAU2, MBD4, MBTD1, MCM3AP, MDC1, MDM4, MED23, METTL17, METTL3, MFN1, MFSD8, MLH3, MMS19, MON2, MPHOSPH8, MRE11, MRNIP, MSI2,
MSL1, MTERF2, MTMR1, MTX3, MYEF2, MYSM1, N4BP2L1, N4BP2L2, NAA16, NAPB, NASP, NBPF12, NBPF9, NEMP1, NFATC2IP, NFRKB, NHLRC2, NKTR, NPAT, NPEPPS, NPHP3, NR2C1, NR2C2, NSD3, NSMCE4A,
NUP107, NUP160, NUP43, ODF2L, OGT, ORC2, ORMDL1, PABIR2, PAN3, PARP6, PAXBP1, PCF11, PCGF3, PCID2, PEX1, PHC3, PHF1, PHF11, PHF12, PHF8, PHIP, PHTF2, PIGG, PIGL, PIK3C2A,
PKD2, PKN2, PLCG1, PLEKHH2, PNISR, PNN, POFUT2, POLG2, POLI, POLR3E, POU2F1, PPHLN1, PPP4R3A, PPP6R3, PPWD1, PRDM15, PRP4K, PRPF38B, PRPF39, PRPF40B, PTAR1, PTBP2, PTCD3, RABGGTB, RABL2A,
RABL2B, RAD54L2, RALGAPA1, RAP2C, RBBP6, RBM17, RBM25, RBM26, RBM28, RBM33, RBM39, RBM5, RBM6, RBMX, RCOR3, REV1, RFX3, RFXAP, RIC1, RICTOR, RMP64, RNF146, RNF19A, RNPC3, RPAIN,
RPS6KA5, RRAGB, RSRC2, RSRP1, RUFY2, RXRB, RYK, S100PBP, SCAF11, SCML1, SDR39U1, SEC31B, SECISBP2, SENP7, SEPSECS, SETD5, SETDB1, SF3B1, SFSWAP, SIN3B, SLC25A27, SLC25A36, SLC35A3, SLC37A3, SLTM,
SMAD4, SMAD5, SMARCC2, SMC5, SMCHD1, SNRNP70, SNRPA1, SPIN3, SPIN4, SREK1, SRRM1, SRRM2, SRSF10, SRSF11, SRSF2, SRSF4, SRSF5, SS18L1, STAG3, STARD9, STIMATE-MUSTN1, STRADA, STX16, STXBP5, SUGP2,
SUN1, TARDBP, TAS2R20, TBP, TCERG1, TENT2, TENT4A, TET2, TEX10, TEX56P, THOC1, THOC2, TIA1, TIAL1, TM2D1, TMEM138, TMEM161B, TMEM168, TMSB15B, TNKS, TNKS2, TNRC6A, TP53INP1, TPP2, TRAPPC2,
TRIM33, TRMT10B, TRPC1, TRPM7, TSTD2, TTC14, TTC17, TTC32, TUBE1, TUBGCP3, TUBGCP6, TUT4, U2AF1, U2SURP, UBAP1L, UBN2, UBR5, UHRF2, ULK1, UNKL, UPF3A, USP24, USP33, USP45, USP48,
USP49, USPL1, UVSSA, VAMP4, VPS13A, VPS13C, VPS36, WASHC4, WBP1, WDFY2, WDR11, WDR19, WDR27, WDR33, WDR73, WSB1, XRCC3, XRN1, YTHDC2, ZBED5, ZBTB25, ZBTB44, ZC3H11A, ZC3H7A, ZCCHC8,
ZDBF2, ZDHHC13, ZDHHC17, ZDHHC6, ZFC3H1, ZGRF1, ZKSCAN8, ZMYM2, ZMYM5, ZNF12, ZNF136, ZNF141, ZNF169, ZNF207, ZNF224, ZNF23, ZNF251, ZNF266, ZNF274, ZNF280C, ZNF302, ZNF333, ZNF33A, ZNF345, ZNF354B,
ZNF397, ZNF449, ZNF451, ZNF529, ZNF548, ZNF558, ZNF577, ZNF621, ZNF655, ZNF75D, ZNF76, ZNF783, ZNF791, ZNF83, ZNF891, ZNF91, ZNG1C, ZNG1E, ZRANB2

Transcription factor: CREBZF (CREB/ATF bZIP transcription factor)
